# complement activation, alternative pathway (GO:0006957)

Organism: Homo sapiens
Source: miEAA, GO Annotations indirect mature

microRNAs (25):
- hsa-miR-1304-3p
- hsa-miR-6818-3p
- hsa-miR-4258
- hsa-miR-132-3p
- hsa-miR-6777-3p
- hsa-miR-130b-5p
- hsa-miR-6833-3p
- hsa-miR-2116-3p
- hsa-miR-7110-3p
- hsa-miR-6873-3p
- hsa-miR-3120-5p
- hsa-miR-593-3p
- hsa-miR-210-5p
- hsa-miR-6809-3p
- hsa-miR-183-5p
- hsa-miR-335-5p
- hsa-miR-98-5p
- hsa-miR-3664-5p
- hsa-miR-4753-3p
- hsa-miR-4768-5p
- hsa-miR-6817-3p
- hsa-miR-6895-3p
- hsa-miR-493-5p
- hsa-miR-483-3p
- hsa-miR-6888-3p
